microRNA set: positive regulation of piRNA transcription (GO:0140543)
Species: Homo sapiens
Database: miEAA, GO Annotations indirect mature

microRNAs (57):
- hsa-miR-1468-3p
- hsa-miR-548aa
- hsa-miR-3065-5p
- hsa-miR-548t-3p
- hsa-miR-5011-5p
- hsa-miR-410-3p
- hsa-miR-6512-5p
- hsa-miR-592
- hsa-miR-5000-5p
- hsa-miR-4644
- hsa-miR-455-5p
- hsa-miR-3162-5p
- hsa-miR-221-3p
- hsa-miR-8085
- hsa-miR-548ac
- hsa-miR-3613-3p
- hsa-miR-548h-3p
- hsa-miR-126-5p
- hsa-miR-193b-3p
- hsa-miR-190a-3p
- hsa-miR-4433a-3p
- hsa-miR-6130
- hsa-miR-4768-3p
- hsa-miR-7845-5p
- hsa-miR-1277-5p
- hsa-miR-155-5p
- hsa-miR-15a-5p
- hsa-miR-1304-3p
- hsa-miR-375-3p
- hsa-miR-373-3p
- hsa-miR-3163
- hsa-miR-548ap-3p
- hsa-miR-6133
- hsa-miR-548z
- hsa-miR-6731-5p
- hsa-miR-6127
- hsa-miR-185-5p
- hsa-miR-548aw
- hsa-miR-4275
- hsa-miR-6760-5p
- hsa-miR-4795-3p
- hsa-miR-5192
- hsa-miR-6873-5p
- hsa-miR-574-5p
- hsa-miR-1229-3p
- hsa-miR-4693-3p
- hsa-miR-6129
- hsa-miR-4510
- hsa-miR-4306
- hsa-miR-548bb-3p
- hsa-miR-548x-5p
- hsa-miR-597-5p
- hsa-miR-548g-5p
- hsa-miR-548f-5p
- hsa-miR-548aj-5p
- hsa-miR-548d-3p
- hsa-miR-4433b-3p
